short-chain 2-methyl fatty acyl-CoA dehydrogenase activity
Dictyostelium discoideum, Gene Ontology annotations

Catalysis of the reaction: Catalysis of the reaction: a short-chain 2-methyl fatty acyl-CoA + H+ + oxidized [electron-transfer flavoprotein] = a short-chain (2E)-2-methyl-2-enoyl-CoA + reduced [electron-transfer flavoprotein].

Identifier: GO:0003853
Parent terms: is a short-chain fatty acyl-CoA dehydrogenase activity
Aspect: molecular function
Evidence codes: IEA electronic annotation; ISS sequence or structural similarity

Genes annotated directly (2):
- acadsb (acyl-CoA dehydrogenase): enables, IEA; ISS
- acad8 (acyl-CoA dehydrogenase): enables, ISS; IEA
